# rhizomelic chondrodysplasia punctata type 1

Organism: Rattus norvegicus
Source: Alliance of Genome Resources disease annotations
Evidence codes: IEA electronic annotation

A rhizomelic chondrodysplasia punctata that has material basis in autosomal recessive inheritance of homozygous or compound heterozygous mutation in the PEX7 gene on chromosome 6q23.3.

Associated genes (1):
- Pex7 (peroxisomal biogenesis factor 7): implicated via orthology, IEA based on PEX7 (Hsa), Pex7 (Mmu)

Identifier: DOID:0110851
Synonyms: CDPR; Chondrodystrophia calcificans punctata; PBD9; Peroxisome Biogenesis Disorder 9; RCDP1
Parent terms: is a rhizomelic chondrodysplasia punctata
